Organism: Homo sapiens
Source: DSigDB
Evidence: PubChem bioassay activity

Targets (1):
- SLC5A7 (solute carrier family 5 member 7)

Compound: pipemidic acid
